microRNA set: Atrophy
Species: Homo sapiens
Database: miEAA, MNDR precursor

microRNAs (551):
hsa-mir-31, hsa-mir-635, hsa-mir-769, hsa-mir-611, hsa-mir-509-3, hsa-mir-199a-2, hsa-mir-142, hsa-mir-1-2, hsa-mir-98, hsa-mir-612, hsa-mir-425, hsa-mir-29c, hsa-mir-668, hsa-mir-301b, hsa-mir-181b-2, hsa-mir-122, hsa-mir-760, hsa-mir-153-1, hsa-mir-539, hsa-mir-320c-2, hsa-mir-346, hsa-mir-27a, hsa-mir-3179-3, hsa-mir-935, hsa-mir-619,
hsa-mir-1260a, hsa-mir-1-1, hsa-mir-938, hsa-mir-624, hsa-mir-662, hsa-mir-382, hsa-mir-1915, hsa-mir-326, hsa-mir-605, hsa-mir-19a, hsa-mir-1179, hsa-mir-1305, hsa-mir-147b, hsa-mir-135a-2, hsa-mir-432, hsa-mir-198, hsa-mir-1302-5, hsa-mir-24-1, hsa-mir-30b, hsa-mir-133b, hsa-mir-1275, hsa-mir-548d-1, hsa-mir-30c-1, hsa-mir-181a-2, hsa-mir-518a-1,
hsa-mir-378e, hsa-mir-195, hsa-mir-144, hsa-mir-29b-2, hsa-mir-29b-1, hsa-mir-608, hsa-mir-510, hsa-mir-520f, hsa-mir-23a, hsa-mir-127, hsa-mir-208b, hsa-mir-378f, hsa-mir-384, hsa-mir-601, hsa-mir-362, hsa-let-7a-3, hsa-mir-514a-2, hsa-mir-224, hsa-mir-152, hsa-mir-1256, hsa-mir-577, hsa-mir-1247, hsa-mir-9-2, hsa-mir-374b, hsa-mir-493,
hsa-mir-33b, hsa-mir-181a-1, hsa-mir-409, hsa-mir-378a, hsa-mir-186, hsa-mir-18b, hsa-mir-320d-1, hsa-mir-657, hsa-mir-503, hsa-mir-365a, hsa-mir-95, hsa-mir-105-1, hsa-mir-765, hsa-mir-378d-1, hsa-mir-1469, hsa-mir-372, hsa-mir-522, hsa-mir-450a-2, hsa-mir-1909, hsa-mir-513b, hsa-mir-550a-2, hsa-mir-517c, hsa-mir-15b, hsa-mir-143, hsa-mir-550a-3,
hsa-mir-147a, hsa-mir-130b, hsa-mir-194-2, hsa-mir-211, hsa-mir-487a, hsa-mir-197, hsa-mir-92a-1, hsa-mir-32, hsa-mir-20a, hsa-mir-320e, hsa-mir-512-2, hsa-mir-518e, hsa-mir-495, hsa-mir-519b, hsa-mir-507, hsa-mir-378g, hsa-mir-302e, hsa-mir-518b, hsa-mir-499b, hsa-mir-24-2, hsa-mir-557, hsa-mir-196a-1, hsa-mir-151a, hsa-mir-100, hsa-mir-148a,
hsa-mir-1323, hsa-mir-296, hsa-let-7c, hsa-mir-487b, hsa-mir-548a-2, hsa-mir-627, hsa-mir-509-1, hsa-mir-629, hsa-mir-452, hsa-mir-124-2, hsa-let-7a-1, hsa-mir-454, hsa-mir-1286, hsa-mir-184, hsa-mir-421, hsa-mir-3179-2, hsa-mir-641, hsa-mir-521-2, hsa-mir-212, hsa-mir-551a, hsa-mir-188, hsa-mir-4306, hsa-mir-590, hsa-mir-133a-2, hsa-mir-873,
hsa-mir-215, hsa-mir-217, hsa-mir-2861, hsa-mir-526a-2, hsa-mir-151b, hsa-mir-99a, hsa-mir-301a, hsa-mir-1245a, hsa-mir-520b, hsa-mir-575, hsa-mir-548c, hsa-mir-652, hsa-mir-582, hsa-mir-545, hsa-mir-103a-1, hsa-mir-1285-1, hsa-mir-202, hsa-mir-550a-1, hsa-mir-320a, hsa-mir-18a, hsa-mir-193b, hsa-mir-218-1, hsa-mir-106b, hsa-mir-181d, hsa-mir-99b,
hsa-let-7f-2, hsa-mir-1180, hsa-mir-513a-1, hsa-mir-181b-1, hsa-mir-486-1, hsa-mir-192, hsa-mir-1234, hsa-mir-9-3, hsa-mir-516b-2, hsa-mir-125b-2, hsa-mir-132, hsa-mir-376a-2, hsa-mir-511, hsa-mir-433, hsa-mir-379, hsa-mir-526a-1, hsa-mir-34c, hsa-let-7e, hsa-mir-34a, hsa-mir-422a, hsa-mir-320b-2, hsa-mir-137, hsa-mir-490, hsa-mir-106a, hsa-mir-499a,
hsa-mir-484, hsa-mir-330, hsa-mir-1246, hsa-mir-7-2, hsa-mir-718, hsa-mir-492, hsa-mir-941-4, hsa-mir-548b, hsa-mir-525, hsa-mir-378d-2, hsa-mir-331, hsa-mir-513a-2, hsa-mir-505, hsa-mir-500b, hsa-mir-1302-6, hsa-mir-187, hsa-mir-22, hsa-mir-19b-1, hsa-mir-1972-1, hsa-mir-373, hsa-mir-185, hsa-mir-616, hsa-mir-491, hsa-mir-592, hsa-mir-223,
hsa-mir-182, hsa-mir-675, hsa-mir-548d-2, hsa-let-7f-1, hsa-mir-449c, hsa-mir-200b, hsa-mir-1287, hsa-mir-516a-1, hsa-mir-374a, hsa-mir-297, hsa-mir-4257, hsa-mir-516a-2, hsa-mir-324, hsa-mir-647, hsa-mir-711, hsa-mir-942, hsa-mir-149, hsa-mir-216a, hsa-mir-361, hsa-mir-1271, hsa-mir-944, hsa-mir-506, hsa-mir-570, hsa-mir-325, hsa-mir-504,
hsa-mir-1245b, hsa-mir-27b, hsa-mir-30a, hsa-mir-93, hsa-mir-524, hsa-mir-516b-1, hsa-mir-1224, hsa-mir-320c-1, hsa-mir-323a, hsa-mir-497, hsa-mir-494, hsa-mir-214, hsa-mir-101-1, hsa-mir-1302-1, hsa-mir-630, hsa-mir-10b, hsa-mir-338, hsa-mir-17, hsa-mir-153-2, hsa-mir-661, hsa-mir-1236, hsa-mir-941-1, hsa-mir-30e, hsa-mir-584, hsa-mir-885,
hsa-mir-33a, hsa-mir-3130-1, hsa-mir-1202, hsa-mir-526b, hsa-mir-633, hsa-mir-155, hsa-mir-628, hsa-mir-3940, hsa-mir-448, hsa-mir-20b, hsa-mir-520a, hsa-mir-1181, hsa-mir-744, hsa-mir-1301, hsa-mir-569, hsa-mir-1249, hsa-mir-1290, hsa-mir-708, hsa-mir-658, hsa-mir-621, hsa-mir-561, hsa-mir-599, hsa-mir-532, hsa-mir-376a-1, hsa-mir-523,
hsa-mir-148b, hsa-mir-544a, hsa-mir-378b, hsa-mir-139, hsa-mir-519e, hsa-mir-449a, hsa-mir-376c, hsa-mir-450b, hsa-mir-1285-2, hsa-mir-3151, hsa-mir-411, hsa-mir-509-2, hsa-mir-9-1, hsa-mir-659, hsa-mir-101-2, hsa-mir-15a, hsa-mir-370, hsa-mir-642a, hsa-mir-429, hsa-mir-527, hsa-mir-134, hsa-mir-300, hsa-mir-221, hsa-mir-2110, hsa-mir-23b,
hsa-mir-1293, hsa-mir-602, hsa-mir-622, hsa-mir-92a-2, hsa-mir-1207, hsa-mir-514a-1, hsa-let-7a-2, hsa-let-7g, hsa-mir-520d, hsa-mir-10a, hsa-mir-542, hsa-mir-410, hsa-mir-655, hsa-mir-567, hsa-mir-205, hsa-mir-498, hsa-mir-550b-1, hsa-mir-1827, hsa-mir-371a, hsa-mir-200a, hsa-mir-194-1, hsa-mir-615, hsa-mir-548a-3, hsa-mir-105-2, hsa-mir-222,
hsa-mir-302a, hsa-mir-329-2, hsa-mir-520h, hsa-mir-26b, hsa-mir-663a, hsa-mir-564, hsa-mir-519d, hsa-mir-572, hsa-mir-614, hsa-mir-646, hsa-mir-193a, hsa-mir-130a, hsa-mir-500a, hsa-mir-424, hsa-mir-125a, hsa-mir-1302-2, hsa-mir-583, hsa-mir-648, hsa-mir-654, hsa-mir-449b, hsa-mir-451a, hsa-mir-596, hsa-mir-2355, hsa-mir-1273c, hsa-mir-431,
hsa-mir-1302-4, hsa-mir-3148, hsa-mir-200c, hsa-mir-451b, hsa-mir-1233-1, hsa-mir-519a-2, hsa-mir-502, hsa-mir-378h, hsa-mir-514a-3, hsa-let-7b, hsa-mir-571, hsa-mir-369, hsa-mir-550b-2, hsa-mir-1302-8, hsa-mir-183, hsa-mir-7-3, hsa-mir-25, hsa-mir-593, hsa-mir-129-1, hsa-mir-3186, hsa-mir-1302-3, hsa-mir-128-1, hsa-mir-640, hsa-mir-650, hsa-mir-302d,
hsa-mir-383, hsa-mir-376b, hsa-mir-381, hsa-mir-1229, hsa-mir-922, hsa-mir-515-1, hsa-mir-520e, hsa-mir-103b-1, hsa-mir-1231, hsa-mir-136, hsa-mir-28, hsa-mir-508, hsa-mir-1227, hsa-mir-190a, hsa-mir-30d, hsa-mir-600, hsa-mir-146a, hsa-mir-299, hsa-mir-329-1, hsa-mir-637, hsa-mir-216b, hsa-mir-138-1, hsa-mir-125b-1, hsa-mir-199b, hsa-mir-340,
hsa-mir-455, hsa-mir-107, hsa-mir-146b, hsa-mir-135b, hsa-mir-96, hsa-mir-1322, hsa-mir-513c, hsa-mir-302f, hsa-mir-1471, hsa-mir-124-3, hsa-mir-766, hsa-mir-196a-2, hsa-mir-483, hsa-let-7d, hsa-mir-512-1, hsa-mir-758, hsa-mir-1233-2, hsa-mir-103a-2, hsa-mir-3163, hsa-mir-1299, hsa-mir-323b, hsa-mir-552, hsa-mir-377, hsa-let-7i, hsa-mir-3196,
hsa-mir-26a-2, hsa-mir-378c, hsa-mir-617, hsa-mir-342, hsa-mir-337, hsa-mir-515-2, hsa-mir-610, hsa-mir-1296, hsa-mir-204, hsa-mir-363, hsa-mir-218-2, hsa-mir-548a-1, hsa-mir-181c, hsa-mir-145, hsa-mir-16-1, hsa-mir-203a, hsa-mir-518c, hsa-mir-129-2, hsa-mir-34b, hsa-mir-191, hsa-mir-636, hsa-mir-345, hsa-mir-589, hsa-mir-190b, hsa-mir-302c,
hsa-mir-375, hsa-mir-378i, hsa-mir-210, hsa-mir-1184-1, hsa-mir-335, hsa-mir-544b, hsa-mir-199a-1, hsa-mir-521-1, hsa-mir-150, hsa-mir-320d-2, hsa-mir-21, hsa-mir-196b, hsa-mir-135a-1, hsa-mir-128-2, hsa-mir-302b, hsa-mir-638, hsa-mir-595, hsa-mir-16-2, hsa-mir-632, hsa-mir-1228, hsa-mir-933, hsa-mir-26a-1, hsa-mir-1302-7, hsa-mir-520c, hsa-mir-1266,
hsa-mir-1258, hsa-mir-625, hsa-mir-517a, hsa-mir-663b, hsa-mir-767, hsa-mir-140, hsa-mir-660, hsa-mir-488, hsa-mir-603, hsa-mir-671, hsa-mir-518a-2, hsa-mir-19b-2, hsa-mir-485, hsa-mir-124-1, hsa-mir-574, hsa-mir-1183, hsa-mir-423, hsa-mir-133a-1, hsa-mir-450a-1, hsa-mir-519c, hsa-mir-591, hsa-mir-138-2, hsa-mir-941-3, hsa-mir-154, hsa-mir-30c-2,
hsa-mir-489, hsa-mir-3130-2, hsa-mir-141, hsa-mir-501, hsa-mir-1303, hsa-mir-367, hsa-mir-3179-1, hsa-mir-339, hsa-mir-29a, hsa-mir-598, hsa-mir-126, hsa-mir-520g, hsa-mir-320b-1, hsa-mir-1297, hsa-mir-365b, hsa-mir-519a-1, hsa-mir-103b-2, hsa-mir-518f, hsa-mir-7-1, hsa-mir-208a, hsa-mir-664a, hsa-mir-874, hsa-mir-328, hsa-mir-298, hsa-mir-642b,
hsa-mir-92b
